# C2 domain

Organism: Saccharomyces cerevisiae
Source: YeastEnrichr library InterPro Domains 2019
Set type: genes whose proteins contain a domain or belong to a family

Genes (10):
- PSD2 (phosphatidylserine decarboxylase 2)
- TCB2 (tricalbin)
- TCB3 (Tcb3p)
- BUD2 (GTPase-activating protein BUD2)
- PLC1 (phosphatidylinositol phospholipase C)
- INN1 (Inn1p)
- TCB1 (tricalbin)
- SCH9 (serine/threonine protein kinase SCH9)
- PKC1 (protein kinase C)
- RSP5 (NEDD4 family E3 ubiquitin-protein ligase)
